IGF1R 20145208 ChIP-Seq DFB Human
Homo sapiens, Enrichr library ChEA 2022

Study: PMID:20145208
Set type: target genes near binding peaks of a transcription factor in ChIP experiments
Resource: https://maayanlab.cloud/chea3/

Genes (85):
- AGTPBP1 (ATP/GTP binding carboxypeptidase 1)
- DUT (deoxyuridine triphosphatase)
- SPIN4 (spindlin family member 4)
- SPRY3 (sprouty RTK signaling antagonist 3)
- CNTNAP2 (contactin associated protein 2)
- ALG10 (ALG10 alpha-1,2-glucosyltransferase)
- EMB (embigin)
- TMEM117 (transmembrane protein 117)
- CDC27 (cell division cycle 27)
- FBXO21 (F-box protein 21)
- UNC45B (unc-45 myosin chaperone B)
- PCCB (propionyl-CoA carboxylase subunit beta)
- FOLH1 (folate hydrolase 1)
- MAN1A1 (mannosidase alpha class 1A member 1)
- XYLT1 (xylosyltransferase 1)
- PTPRN2 (protein tyrosine phosphatase receptor type N2)
- APOB (apolipoprotein B)
- PID1 (phosphotyrosine interaction domain containing 1)
- TANK (TRAF family member associated NFKB activator)
- EXOG (exo/endonuclease G)
- ACHE (acetylcholinesterase (Yt blood group))
- SLCO5A1 (solute carrier organic anion transporter family member 5A1)
- PCDH11Y (protocadherin 11 Y-linked)
- PARN (poly(A)-specific ribonuclease)
- OR4C46 (olfactory receptor family 4 subfamily C member 46)
- DCAF12L1 (DDB1 and CUL4 associated factor 12 like 1)
- SHQ1 (SHQ1, H/ACA ribonucleoprotein assembly factor)
- SSX2IP (SSX family member 2 interacting protein)
- TMEM106A (transmembrane protein 106A)
- MTIF3 (mitochondrial translational initiation factor 3)
- IRS2 (insulin receptor substrate 2)
- USP14 (ubiquitin specific peptidase 14)
- ROCK1 (Rho associated coiled-coil containing protein kinase 1)
- CCT8L2 (chaperonin containing TCP1 subunit 8 like 2)
- MMRN1 (multimerin 1)
- OR4A47 (olfactory receptor family 4 subfamily A member 47)
- EPHA3 (EPH receptor A3)
- ZNF664 (zinc finger protein 664)
- SENP2 (SUMO specific peptidase 2)
- PRIM2 (DNA primase subunit 2)
- ZNF717 (zinc finger protein 717)
- EXOC4 (exocyst complex component 4)
- ALG10B (ALG10 alpha-1,2-glucosyltransferase B)
- VGLL3 (vestigial like family member 3)
- PGPEP1L (pyroglutamyl-peptidase I like)
- LCOR (ligand dependent nuclear receptor corepressor)
- HCN1 (hyperpolarization activated cyclic nucleotide gated potassium channel 1)
- DEFB115 (defensin beta 115)
- EPHA6 (EPH receptor A6)
- PDE4B (phosphodiesterase 4B)
- OR11H12 (olfactory receptor family 11 subfamily H member 12)
- FOXD4L5 (forkhead box D4 like 5)
- TRIM48 (tripartite motif containing 48)
- TPTE (transmembrane phosphatase with tensin homology)
- BAGE (B melanoma antigen)
- GALC (galactosylceramidase)
- OR4A5 (olfactory receptor family 4 subfamily A member 5)
- RNF141 (ring finger protein 141)
- PMF1 (polyamine modulated factor 1)
- SPTAN1 (spectrin alpha, non-erythrocytic 1)
- ZNF254 (zinc finger protein 254)
- TMEM126B (transmembrane protein 126B)
- MSH3 (mutS homolog 3)
- KCNK12 (potassium two pore domain channel subfamily K member 12)
- DGCR6 (DiGeorge syndrome critical region gene 6)
- HFM1 (helicase for meiosis 1)
- UGT2B4 (UDP glucuronosyltransferase family 2 member B4)
- PDZRN4 (PDZ domain containing ring finger 4)
- KLHL25 (kelch like family member 25)
- SNX16 (sorting nexin 16)
- PCBD2 (pterin-4 alpha-carbinolamine dehydratase 2)
- ATP4A (ATPase H+/K+ transporting subunit alpha)
- POTEA (POTE ankyrin domain family member A (gene/pseudogene))
- CWH43 (cell wall biogenesis 43 C-terminal homolog)
- SENP5 (SUMO specific peptidase 5)
- ZXDA (zinc finger X-linked duplicated A)
- RAMP3 (receptor activity modifying protein 3)
- SLCO1C1 (solute carrier organic anion transporter family member 1C1)
- LRGUK (leucine rich repeats and guanylate kinase domain containing)
- IGF1R (insulin like growth factor 1 receptor)
- KHDRBS2 (KH RNA binding domain containing, signal transduction associated 2)
- DCC (DCC netrin 1 receptor)
- CARTPT (CART prepropeptide)
- EMILIN3 (elastin microfibril interfacer 3)
- ZNF716 (zinc finger protein 716)
